chrX 105344282 105379179
Mus musculus, miEAA, miRBase Cluster precursor

microRNAs (2):
mmu-mir-325 mmu-mir-384
